Organism: Caenorhabditis elegans
Source: Alliance of Genome Resources curated wild-type expression

Genes expressed here (3):
- egl-18 (Putative transcription factor egl-18): (Nematoda Life Stage, in situ reporter) PMID:11532911
- elt-6 (Transcription factor elt-6): (Nematoda Life Stage, in situ reporter) PMID:11532911
- ten-1 (EGF-like domain-containing protein;Teneurin-1;Tox-GHH domain-containing protein): (Nematoda Life Stage, in situ reporter) PMID:15936327

Structure: ABprppaapp
embryonic cell
Identifier: WBbt:0006684
Parent terms: is a embryonic cell
